sphingomyelin phosphodiesterase D activity (GO:0050290)
Homo sapiens, miEAA, GO Annotations indirect mature

microRNAs (3):
hsa-miR-124-3p, hsa-miR-16-5p, hsa-miR-331-3p
